bladder papillary transitional cell neoplasm
Homo sapiens, Harmonizome dataset DISEASES Text-mining Gene-Disease Association Evidence Scores

Set type: disease
Association: gene-disease associations from automated text-mining of biomedical literature
Measurement: association by text-mining

Genes (47):
FGFR3, KRT20, TP53, PTGES2, SIGLEC10, LMAN1, OR2AG1, FGF3, ACOT13, UPK3A, ZNF77, MIB1, DAXX, MRPS7, CASP2, S100P, XIAP, MSH6, RICTOR, IFNA21, IFNA17, PTGES, APAF1, PXN, KRT7,
PAX8, MSH2, SDHB, BIRC5, MLH1, CDKN1B, TAP1, GATA3, FLNA, PCNA, CCND1, RAC3, SLC2A1, RAC1, MMP9, H3-7, ZNF135, H3-3A, H3-3B, IFNA2, CASP9, MUC1
